vascular inflammation
Mus musculus (genes given as human orthologs), Harmonizome dataset MPO Gene-Phenotype Associations

local accumulation of fluid, plasma proteins, and leukocytes in a blood vessel (Mammalian Phenotype Ontology, MP_0001863)

Link: http://www.informatics.jax.org/searches/Phat.cgi?id=MP:0001863
Set type: phenotype
Association: gene-phenotype associations from phenotyping studies of knockout mice
Measurement: association by various assays depending on phenotype

Genes (24):
TK1, IL2, PTPN22, KLF15, FBN1, TGFB1, FCGR2B, APOE, TP53, TIMP3, GPX7, TNIP1, CHD2, ADM, MTAP, PIP, FAS, BCL2L11, IFNGR1, CTLA4, ZFP36, SSBP2, TUSC2, IL1RN
